Disease: Charcot-Marie-Tooth disease type 2EE
Species: Mus musculus
Database: Alliance of Genome Resources disease annotations
Description: A Charcot-Marie-Tooth disease type 2 characterized by slowly progressive axonal neuropathy primarily affecting the lower limbs with onset in the first or second decades of life that has material basis in homozygous or compound heterozygous mutation in the MPV17 gene on chromosome 2p23.3.
Identifier: DOID:0111559
Synonyms: Charcot-Marie-Tooth disease, axonal, type 2EE; Charcot-Marie-Tooth neuropathy, type 2EE; CMT2EE
Parent terms: is a Charcot-Marie-Tooth disease type 2; is a autosomal recessive disease
Evidence codes: IEA electronic annotation

Associated genes (1):
- Mpv17 (MpV17 mitochondrial inner membrane protein): implicated via orthology, IEA based on MPV17 (Hsa), Mpv17 (Dme)
